ZNF512 (zinc finger protein 512)
Homo sapiens, GTRD 20.06

Method: at least one ChIP-seq meta-cluster of the factor in the promoter, -1000 to +100 bp from the transcription start site

Bound genes (490):
ABHD16A, AC002310.4, AC004233.3, AC005486.1, AC007463.1, AC009126.1, AC104435.2, AC136431.1, AC243830.2, AC243967.3, ACOT13, ACVR2A, ADD1, AJUBA, AKR1B10, AL031687.1, AL162400.1, AL162430.2, AL445531.1, AL499627.2, ALG3, ALX4, AMIGO2, AMPD3, ANGPTL4,
ANKRD24, ANPEP, AP002478.2, AP4B1, APCDD1L, AQP4-AS1, AQP8, ARHGAP25, ARHGEF1, ARHGEF6, ARL4A, ARL5C, ARLN, ARPC5, ASPHD2, ATL2, ATP5MGP3, ATP6V1G2, ATP6V1G2-DDX39B, AVL9, BAIAP2L1, BATF3, BCL6, BET1L, BLCAP,
BPNT1, BRD7, BRSK1, BTN2A2, C10orf53, CA8, CACNA1A, CAMK2N1, CAMKK2, CATSPERG, CCDC144NL, CCDC73, CCDC83, CCNB2, CCNI, CD28, CDC123, CDKN2C, CELF3, CES3, CHCHD10, CHD9NB, CHST10, CLMN, CLSTN3,
CMPK2, COA6-AS1, COTL1, CREBL2, CREM, CRKL, CROCC, CRYZL2P, CRYZL2P-SEC16B, CSNK1A1, CT45A1, CUEDC2, CUL2, CYP2B6, CYREN, DACH1, DCLRE1B, DENR, DHRS13, DICER1, DIP2A, DKKL1, DNM2, DPF1, E2F3,
ECE2, EFHC1, EGR3, EIF2S3, ELN, EN1, ENC1, ENSG00000177337, ENSG00000212572, ENSG00000213032, ENSG00000213089, ENSG00000214832, ENSG00000226886, ENSG00000228234, ENSG00000231467, ENSG00000232296, ENSG00000233792, ENSG00000234962, ENSG00000235559, ENSG00000237419, ENSG00000237642, ENSG00000238018, ENSG00000240704, ENSG00000242142, ENSG00000250508,
ENSG00000250666, ENSG00000251508, ENSG00000251521, ENSG00000253258, ENSG00000253383, ENSG00000253981, ENSG00000254979, ENSG00000255057, ENSG00000255977, ENSG00000256742, ENSG00000258376, ENSG00000259132, ENSG00000259838, ENSG00000261259, ENSG00000262879, ENSG00000263503, ENSG00000263551, ENSG00000265916, ENSG00000267550, ENSG00000270299, ENSG00000270330, ENSG00000270607, ENSG00000270927, ENSG00000270982, ENSG00000271220,
ENSG00000271609, ENSG00000272192, ENSG00000272752, ENSG00000274430, ENSG00000274775, ENSG00000274827, ENSG00000275613, ENSG00000275906, ENSG00000276784, ENSG00000279165, ENSG00000279183, ENSG00000279940, ENSG00000280266, EOLA1-DT, EPC1, EPOR, ETS2, FAH, FAM107B, FAM241B, FBLL1, FBXL2, FGF13, FOXK1, FST,
FYB1, GABBR1, GAD1, GALNT11, GALNT6, GATA5, GFI1B, GFOD3P, GFY, GLYAT, GMFB, GOSR1, GPC5, GPR78, GRIK5, GSDMA, H6PD, HBD, HCG9, HDDC2, HIP1R, HJV, HM13-AS1, HNRNPH2, HOXB3,
HOXB6, HOXC13, HOXD3, HTR3D, ID2, ID2-AS1, IDS, INTS13, IQGAP2, IRF6, ISG20L2, IST1, ITGAM, ITPR2, JPX, KCNK15, KCTD19, KCTD3, KDM2B, KLF5, KLF7, KLHL31, KLK10, KMO, KRTAP1-3,
KRTAP16-1, LAMP1, LARP1BP2, LAX1, LCTL, LDAH, LIMS2, LINC00114, LINC00836, LINC00970, LINC02453, LINC02798, LINC03057, LIPT2-AS1, LMNB2, LOC100288637, LOC101927702, LOC153910, LONRF3, LRGUK, LRRC28, LRRC36, LRRC37A3, LYPD3, LZTS1,
MAGEF1, MAPKAPK2, MARK2P11, MCCC1, MDGA1, MECOM, MEPCE, MESP2, MET, Metazoa_SRP, MICA, MINK1, MIR153-1, MIR320B1, MIR583HG, MIR7845, MKRN3, MME, MROH7-TTC4, MRPL36, MSANTD4, MTA2, MTIF2, MTMR9LP, MUC16,
MYOM2, MYOM3, NAA20, NAALADL2, NAV2, NAV2-AS3, NCBP3, NCOA7, NEK1, NELFCD, NEXN, NFKBIE, NFKBIL1, NIF3L1, NIFKP3, NINJ2, NIPA1, NIPSNAP2, NMRAL2P, NONO, NOSIP, NOX5, NR2F1, NR2F1-AS1, NUDT5,
OBI1, OPTN, OR2AT1P, OR6V1, OR7G3, P2RX3, P3H3, PACRGL, PAPLN, PAPPA2, PARP12, PARS2, PCED1B, PCED1B-AS1, PCNX2, PDE7A, PDE7B-AS1, PFN2, PGA3, PGA5, PGAP1, PHC1, PHC2, PHLDB1, PILRB,
PITX3, PKLR, PLEKHA4, PLXDC1, POLD3, POLE3, POLR3H, POU6F1, PPIL3, PPP4R3B, PRCC, PRMT6, PRMT9, PRR7, PRRG2, PRTN3, PTCH1, PTH2, RAB13, RAD51AP2, RBMS2, RBPJL, RCC2, RIC8A, RIF1,
RNA5SP243, RNF8, RNFT2, RNU2-61P, RNU4-13P, RNU6-1136P, RNU6-409P, RNU6-707P, RNU6-845P, RNU6-955P, RNU7-196P, RNVU1-32, RPF1, RPL30P5, RPL41, RPS17P7, RPSAP18, RSPO3, RTN3, SAA1, SCARB1, SCAT1, SCCPDH, SCNN1B, SCRT2,
SCUBE3, SDC2, SEL1L3, SELL, SEMA3F, SEZ6L, SGK1, SHOX2, SIPA1, SIRT1, SIRT4, SLA, SLC17A1, SLC1A4, SLC25A10, SLC25A6, SLC35F5, SLC7A6, SLCO2B1, SMARCD3, SMG1, SMG1P1, SMIM15P2, SMU1, SNAPIN,
SNORD13, SNRNP27, SOD1, SOX5, SOX6, SPACDR, SPINK4, SPINT2, SSBP1, STAG3, STAU1, STC2, STK10, STPG1, STX2, SUB1, TAF1D, TBX15, TBX3, TCTN3, TDRD9, TEP1, TEX11, TFPI, TG,
TGFB3, TIMELESS, TIMM17A, TJAP1, TLE4, TLK1, TMEM160, TMEM176A, TMEM176B, TNFAIP3, TNFRSF10B, TNFRSF10B-AS1, TNFSF10, TRAPPC12, TRAPPC9, TRIM69, TRIO, TRPS1, TSPAN18, TTI2, TUBB8, TYRO3, U2AF2, UBE2I-AS1, UBTD2,
UGP2, UMLILO, VAV1, WASF1, WEE2-AS1, WNK1, XPNPEP2, XRCC5, XXYLT1, Y_RNA, ZBTB20, ZC2HC1C, ZC3H4, ZCCHC24, ZCWPW1, ZFP64, ZFPM2, ZMIZ1, ZMIZ1-AS1, ZMIZ2, ZMYM3, ZMYND8, ZNF114, ZNF180, ZNF184,
ZNF200, ZNF30, ZNF300, ZNF358, ZNF385A, ZNF484, ZNF493, ZNF512B, ZNF521, ZNF528, ZNF580, ZNF581, ZNF710, ZNF764, ZYG11B
